Pisolithus tinctorius: curated Gene Ontology annotations
Source: UniProt-GOA
Evidence codes: EXP inferred from experiment; ISS sequence or structural similarity

extracellular region (cellular component, GO:0005576)
- hydPt-3 (Class I hydrophobin 3): located in, ISS
- hydPt-1 (Class I hydrophobin 1): located in, EXP PMID:33853243
- hydPt-2 (Class I hydrophobin 2): located in, ISS
